Organism: Xenopus laevis
Source: Gene Ontology annotations
Aspect: cellular component
Evidence codes: IEA electronic annotation

Genes annotated directly (2):
- lnpk.S (lunapark, ER junction formation factor S homeolog): located in, IEA
- lnpk.L (lunapark, ER junction formation factor L homeolog): located in, IEA

Further genes annotated to more specific terms (3):
atl2.L, atl3.L, atl2.S

GO term: endoplasmic reticulum tubular network
A subcompartment of the endoplasmic reticulum consisting of tubules having membranes with high curvature in cross-section.
Identifier: GO:0071782
Synonyms: ER tubular network
Parent terms: is a endoplasmic reticulum subcompartment
Child terms with annotated genes: endoplasmic reticulum tubular network membrane (5)
